Organism: Homo sapiens
Source: miEAA, NPInter mature

microRNAs (41):
- hsa-miR-381-3p
- hsa-miR-494-3p
- hsa-miR-497-3p
- hsa-miR-431-3p
- hsa-miR-4782-5p
- hsa-miR-130a-3p
- hsa-miR-3118
- hsa-miR-342-3p
- hsa-miR-200a-5p
- hsa-miR-362-5p
- hsa-miR-320d
- hsa-miR-548d-3p
- hsa-miR-539-3p
- hsa-miR-1184
- hsa-miR-23b-3p
- hsa-miR-23c
- hsa-miR-577
- hsa-miR-758-3p
- hsa-miR-218-1-3p
- hsa-miR-448
- hsa-miR-4429
- hsa-miR-191-3p
- hsa-miR-4325
- hsa-miR-329-3p
- hsa-miR-300
- hsa-miR-23a-3p
- hsa-miR-302a-3p
- hsa-miR-106a-3p
- hsa-miR-320c
- hsa-miR-590-3p
- hsa-miR-141-3p
- hsa-miR-7153-5p
- hsa-miR-1197
- hsa-miR-146b-3p
- hsa-miR-320b
- hsa-miR-495-3p
- hsa-miR-96-5p
- hsa-miR-146a-3p
- hsa-miR-620
- hsa-miR-532-3p
- hsa-miR-31-3p

microRNA set: TTTY15
